Organism: Mus musculus
Source: Gene Ontology annotations
Aspect: biological process
Evidence codes: IEA electronic annotation; ISO sequence orthology

Genes annotated directly (3):
- Cd200 (CD200 molecule): involved in, ISO
- Idh2 (isocitrate dehydrogenase 2 (NADP+), mitochondrial): involved in, ISO; IEA
- Ifnb1 (interferon beta 1, fibroblast): involved in, ISO

GO term: negative regulation of matrix metallopeptidase secretion
Any process that stops, prevents or reduces the frequency, rate or extent of matrix metallopeptidase secretion.
Identifier: GO:1904465
Synonyms: down regulation of matrix metallopeptidase secretion; down regulation of MMP secretion; down-regulation of matrix metallopeptidase secretion; down-regulation of MMP secretion; downregulation of matrix metallopeptidase secretion; downregulation of MMP secretion
Parent terms: is a negative regulation of protein secretion; is a regulation of matrix metallopeptidase secretion
Regulates: negatively regulates matrix metallopeptidase secretion
